# WAY-628798

Organism: Homo sapiens
Source: Probes & Drugs

Targets (14):
- AMPC: biochemical pActivity 6.2
- HSD17B10 (hydroxysteroid 17-beta dehydrogenase 10): biochemical pActivity 4.8
- LEF: biochemical pActivity 4.5
- NFKB1 (nuclear factor kappa B subunit 1): biochemical pActivity 5.81
- NFKB2 (nuclear factor kappa B subunit 2): biochemical pActivity 5.81
- NPC1 (NPC intracellular cholesterol transporter 1): biochemical pActivity 5.7
- PHKA2 (phosphorylase kinase regulatory subunit alpha 2): biochemical pActivity 4.8
- PKM (pyruvate kinase M1/2): biochemical pActivity 4.7
- RAB9A (RAB9A, member RAS oncogene family): biochemical pActivity 5.4
- RELA (RELA proto-oncogene, NF-kB subunit): biochemical pActivity 5.81
- RORC (RAR related orphan receptor C): biochemical pActivity 4.95
- SMN1 (survival of motor neuron 1, telomeric): biochemical pActivity 4.8
- TP53 (tumor protein p53): biochemical pActivity 5.15
- TSHR (thyroid stimulating hormone receptor): biochemical pActivity 4.4
